Organism: Homo sapiens
Source: miEAA, miRBase Seed family mature

microRNAs (1):
hsa-miR-4708-5p

microRNA set: GAGAUGC
